Set: TG(18:3(6Z,9Z,12Z)/22:5(4Z,7Z,10Z,13Z,16Z)/18:3(6Z,9Z,12Z))
Species: Homo sapiens
Database: Harmonizome dataset HMDB Metabolites of Enzymes
Link: http://www.hmdb.ca/metabolites/HMDB53153
Set type: metabolite
Association: protein-metabolite associations by manual literature curation
Measurement: association by literature curation

Genes (34):
- APOA1 (apolipoprotein A1)
- APOA4 (apolipoprotein A4)
- APOA5 (apolipoprotein A5)
- APOB (apolipoprotein B)
- APOC3 (apolipoprotein C3)
- APOE (apolipoprotein E)
- CD36 (CD36 molecule (CD36 blood group))
- CEL (carboxyl ester lipase)
- CES1 (carboxylesterase 1)
- CETP (cholesteryl ester transfer protein)
- CPT1A (carnitine palmitoyltransferase 1A)
- CPT1B (carnitine palmitoyltransferase 1B)
- CPT2 (carnitine palmitoyltransferase 2)
- DGAT1 (diacylglycerol O-acyltransferase 1)
- DGAT2 (diacylglycerol O-acyltransferase 2)
- LIPA (lipase A, lysosomal acid type)
- LIPC (lipase C, hepatic type)
- LIPE (lipase E, hormone sensitive type)
- LIPF (lipase F, gastric type)
- LIPG (lipase G, endothelial type)
- LPL (lipoprotein lipase)
- MGLL (monoglyceride lipase)
- MOGAT1 (monoacylglycerol O-acyltransferase 1)
- MOGAT2 (monoacylglycerol O-acyltransferase 2)
- MOGAT3 (monoacylglycerol O-acyltransferase 3)
- MTTP (microsomal triglyceride transfer protein)
- P4HB (prolyl 4-hydroxylase subunit beta)
- PLB1 (phospholipase B1)
- PNLIP (pancreatic lipase)
- PNLIPRP1 (pancreatic lipase related protein 1)
- PNLIPRP2 (pancreatic lipase related protein 2 (gene/pseudogene))
- PNPLA3 (patatin like domain 3, 1-acylglycerol-3-phosphate O-acyltransferase)
- PNPLA4 (patatin like domain 4, phospholipase and triacylglycerol lipase)
- SLC27A1 (solute carrier family 27 member 1)
